gga-miR-210a-5p
Gallus gallus, miRDB v6.0

Method: targets predicted by MirTarget, scored from 50 to 100; a score above 80 is most likely real

Predicted targets, score 80 to 90 (46):
AAED1, ADAM23, AQP11, ATE1, BRD9, CCT2, CDC42SE2, CEP112, CLSTN2, CPEB3, DAAM1, DAGLA, DIXDC1, DMAP1, DNM1, EPAS1, GDPD5, GPC5, GRB10, HEBP2, HTR2B, HUNK, LATS1, MKX, MTMR2,
NAGPA, NAP1L4, NCOA5, NFASC, OPHN1, PGM2L1, PRKG1, PRR16, RASGRF2, RNF150, RNF8, SEC61A2, SLC1A2, SOCS2, SOCS5, SURF4, TMEM120B, VRK2, WASF1, WIPI2, XKR6

Predicted targets, score 90 to 100 (15):
NFATC3, ETS2, TRIM59, TTC7B, AP4S1, PLEKHD1, SGCD, VHL, PPP1R12A, TMEM185B, SDC2, DYRK2, AKIRIN2, UHRF2, SSBP2

Transcript models since retired from RefSeq, score 80 or more (38):
XM_004940308 XM_004940309 XM_004940862 XM_004944775 XM_015275283 XM_015278708 XM_015278929 XM_015280977 XM_015283790 XM_015283791 XM_015284570 XM_015284687 XM_015284688 XM_015284689 XM_015284690 XM_015284758 XM_015284763 XM_015285389 XM_015286592 XM_015286990 XM_015286992 XM_015286994 XM_015286995 XM_015287588 XM_015291676
XM_015291678 XM_015292530 XM_015293616 XM_015293903 XM_015293904 XM_015293906 XM_015294493 XM_015294874 XM_015297820 XM_015299047 XM_015299720 XM_419890 XM_421181
